increased bone stiffness
Mus musculus, Mouse Genome Informatics, Mammalian Phenotype annotations of single-gene genotypes

increase in material stiffness (N/mm) during elastic deformation

Identifier: MP:0013640
Parent terms: is a abnormal bone stiffness
Child terms with annotated genes: increased femur stiffness (1)

Genes whose perturbation gives this phenotype (3):
- Gt(ROSA)26Sor (gene trap ROSA 26, Philippe Soriano): Gt(ROSA)26Sor<tm1.2(CAG-PLS3,-GFP)Bwir>/Gt(ROSA)26Sor<+> PMID:30204862
- Mir188 (microRNA 188): Mir188<em1Xhl>/Mir188<em1Xhl> PMID:25751060
- Sost (sclerostin): Sost<tm1Paz>/Sost<tm1Paz> PMID:24225945

Further genes annotated to more specific terms (1):
- Rab33b (RAB33B, member RAS oncogene family)
